Organism: Homo sapiens
Source: Harmonizome dataset Pathway Commons Protein-Protein Interactions
Set type: interacting protein
Association: protein-protein associations from low-throughput or high-throughput protein-protein interaction data
Measurement: association by data aggregation

Genes (30):
- IRS2 (insulin receptor substrate 2)
- SOS2 (SOS Ras/Rho guanine nucleotide exchange factor 2)
- RAB5A (RAB5A, member RAS oncogene family)
- CDK1 (cyclin dependent kinase 1)
- SLA2 (Src like adaptor 2)
- SOS1 (SOS Ras/Rac guanine nucleotide exchange factor 1)
- CXCL3 (C-X-C motif chemokine ligand 3)
- ADRA1A (adrenoceptor alpha 1A)
- CXCR2 (C-X-C motif chemokine receptor 2)
- GNG2 (G protein subunit gamma 2)
- GNAI2 (G protein subunit alpha i2)
- PPBP (pro-platelet basic protein)
- GNB1 (G protein subunit beta 1)
- DNM1 (dynamin 1)
- IRS1 (insulin receptor substrate 1)
- CXCL6 (C-X-C motif chemokine ligand 6)
- GRK6 (G protein-coupled receptor kinase 6)
- GNA14 (G protein subunit alpha 14)
- TUBA1A (tubulin alpha 1a)
- CXCL2 (C-X-C motif chemokine ligand 2)
- PIK3CB (phosphatidylinositol-4,5-bisphosphate 3-kinase catalytic subunit beta)
- GNA15 (G protein subunit alpha 15)
- SHC1 (SHC adaptor protein 1)
- JAK3 (Janus kinase 3)
- CXCL1 (C-X-C motif chemokine ligand 1)
- PDCD6IP (programmed cell death 6 interacting protein)
- UBE2C (ubiquitin conjugating enzyme E2 C)
- CXCL5 (C-X-C motif chemokine ligand 5)
- GRK2 (G protein-coupled receptor kinase 2)
- PIK3CA (phosphatidylinositol-4,5-bisphosphate 3-kinase catalytic subunit alpha)

Set: CXCR1
chemokine (C-X-C motif) receptor 1. The protein encoded by this gene is a member of the G-protein-coupled receptor family. This protein is a receptor for interleukin 8 (IL8). It binds to IL8 with high affinity, and transduces the signal through a G-protein activated second messenger system. Knockout studies in mice suggested that this protein inhibits embryonic oligodendrocyte precursor migration in developing spinal cord. This gene, IL8RB, a gene encoding another high affinity IL8 receptor, as well as IL8RBP, a pseudogene of IL8RB, form a gene cluster in a region mapped to chromosome 2q33-q36. [provided by RefSeq, Jul 2008] (NCBI Entrez Gene Database, 3577)
Link: http://www.ncbi.nlm.nih.gov/gene/3577
